Gene set: early endosome to Golgi transport (GO:0034498)
Species: Danio rerio
Database: FishEnrichr library GO Biological Process GeneRIF
Set type: genes linked to the term through PubMed papers that mention both

Genes (13):
192346, cep83, dync1h1, dzank1, galnt3, myo5b, ninl, pi4k2b, pik3r4, rab10, sec24d, stx16, synj1
